# Cytc_oxidases iModulon

Organism: Synechococcus elongatus PCC 7942
Source: iModulonDB, dataset elprecise300
Method: independent component analysis of an RNA expression compendium
Expression variance explained: 2.26%

Member genes:
- Synpcc7942_0198
- Synpcc7942_0199
- Synpcc7942_0200
- Synpcc7942_0201
- Synpcc7942_0202
- Synpcc7942_0797
- Synpcc7942_0834
- Synpcc7942_1218
- Synpcc7942_1661
- Synpcc7942_1766
- Synpcc7942_1767
- Synpcc7942_2078
- Synpcc7942_2080
- Synpcc7942_2599
- Synpcc7942_2600
- Synpcc7942_2601
- Synpcc7942_2602
- Synpcc7942_2603
- Synpcc7942_2604

Category: uncharacterized
